Laephotis wintoni: curated Gene Ontology annotations
Source: UniProt-GOA
Evidence codes: ISS sequence or structural similarity

mitochondrial inner membrane (cellular component, GO:0005743)
- MT-CYB (Cytochrome b): located in, ISS
